GO term: phosphatidylinositol-4-phosphate-cholesterol exchange activity
Species: Mus musculus
Database: Gene Ontology annotations
Description: Catalysis of the reaction: a 1,2-diacyl-sn-glycero-3-phospho-(1D-myo-inositol 4-phosphate)(out) + cholesterol(in) = 1,2-diacyl-sn-glycero-3-phospho-(1D-myo-inositol 4-phosphate)(in) + cholesterol(out). This reaction results in the exchange of cholesterol for phosphatidylinositol-4-phosphate (PI(4)P) between membranes.
Identifier: GO:0160291
Parent terms: is a phospholipid transfer activity; is a cholesterol transfer activity; is a lipid exchange activity
Aspect: molecular function
Evidence codes: ISO sequence orthology

Genes annotated directly (1):
- Osbp (oxysterol binding protein): enables, ISO
